# PMC7793767-fendo-11-609271.nxml--GWAS Genes Changed In AA Vs Controls TEAD1

Organism: Homo sapiens
Source: Enrichr library Rummagene transcription factors
Set type: gene sets mined from supplementary tables of open-access papers
Resource: https://rummagene.com/

Genes (40):
- S100B (S100 calcium binding protein B)
- CEACAM6 (CEA cell adhesion molecule 6)
- ETV5 (ETS variant transcription factor 5)
- CRTAM (cytotoxic and regulatory T cell molecule)
- ICOSLG (inducible T cell costimulator ligand)
- FCGR2A (Fc gamma receptor IIa)
- PLD1 (phospholipase D1)
- CLEC4D (C-type lectin domain family 4 member D)
- PSG4 (pregnancy specific beta-1-glycoprotein 4)
- IL33 (interleukin 33)
- PLXNA4 (plexin A4)
- PSG8 (pregnancy specific beta-1-glycoprotein 8)
- CEACAM5 (CEA cell adhesion molecule 5)
- PGC (progastricsin)
- PSG6 (pregnancy specific beta-1-glycoprotein 6)
- ERAP1 (endoplasmic reticulum aminopeptidase 1)
- CALB1 (calbindin 1)
- PSG3 (pregnancy specific beta-1-glycoprotein 3)
- RGS16 (regulator of G protein signaling 16)
- CEACAM7 (CEA cell adhesion molecule 7)
- IL4R (interleukin 4 receptor)
- PSG9 (pregnancy specific beta-1-glycoprotein 9)
- SCIMP (SLP adaptor and CSK interacting membrane protein)
- PSG1 (pregnancy specific beta-1-glycoprotein 1)
- PSG7 (pregnancy specific beta-1-glycoprotein 7)
- SMPD3 (sphingomyelin phosphodiesterase 3)
- SIM1 (SIM bHLH transcription factor 1)
- CEACAM1 (CEA cell adhesion molecule 1)
- TRPM5 (transient receptor potential cation channel subfamily M member 5)
- KANK1 (KN motif and ankyrin repeat domains 1)
- BCL2L15 (BCL2 like 15)
- FCGR2C (Fc gamma receptor IIc (gene/pseudogene))
- FCGR2B (Fc gamma receptor IIb)
- CD180 (CD180 molecule)
- CADM2 (cell adhesion molecule 2)
- PDK4 (pyruvate dehydrogenase kinase 4)
- SEZ6L (seizure related 6 homolog like)
- ABCB9 (ATP binding cassette subfamily B member 9)
- CRH (corticotropin releasing hormone)
- ANGPTL4 (angiopoietin like 4)

Study: PMC7793767
